phosphoenolpyruvate carboxykinase deficiency pathway
Rattus norvegicus, Rat Genome Database Pathway Ontology annotations

A condition resulting from alterations in the gluconeogenesis pathway due to defects in the cytosolic PCK1 gene.

Identifier: PW:0002617
Synonyms: PCK1 deficiency pathway; PCK deficiency pathway; PEPCK deficiency pathway
Parent terms: is a liver disease pathway; is a inborn error of carbohydrate metabolism pathway
Evidence codes: ISO sequence orthology

Genes annotated directly: ISO from SMPDB (22):
G6pc1 Tpi1 Fbp1 Pank1 Pgam1 Mdh2 Slc2a2 Slc25a11 Pck1 Aldoa Pgm1 Aldoart2 Gpi Gapdh Mpc1 Galm Hk2 Slc37a4 Eno1 Pc Bpgm Pgam2
